HNRNPD (Homo sapiens): relations recorded in MSigDB transcription factor motif sets

HNRNPD has its expression controlled by AR; E2F1; E2F4; ELK1; ETS1; GABPB1; IRF8; JUN; MAX; MAZ; MYC; PAX3; PITX2; RB1; SP1; STAT4; TFDP1; TFDP2; ZBTB14; ZIC1; ZNF384.